Relations of Homo sapiens STAG3 in MSigDB transcription factor motif sets, through Pathway Commons

STAG3 has its expression controlled by E2F1; NRF1; PAX4; SOX9; SP1; VSX1.